Organism: Mus musculus
Source: miEAA, GO Annotations indirect mature

microRNAs (19):
mmu-miR-10a-5p mmu-miR-10b-5p mmu-miR-1195 mmu-miR-1199-5p mmu-miR-17-5p mmu-miR-298-5p mmu-miR-3089-5p mmu-miR-339-5p mmu-miR-363-5p mmu-miR-425-5p mmu-miR-431-5p mmu-miR-590-3p mmu-miR-669b-5p mmu-miR-669e-5p mmu-miR-706 mmu-miR-709 mmu-miR-7b-5p mmu-miR-804 mmu-miR-876-5p

microRNA set: termination of RNA polymerase II transcription (GO:0006369)
